Disease: testicular disease
Species: Mus musculus
Database: Alliance of Genome Resources disease annotations
Description: Pathological processes of the TESTIS.
Identifier: DOID:2519
Synonyms: disorder of testis; testicular diseases; testicular disorder; testis disorder
Parent terms: is a gonadal disease; is a male reproductive system disease
Child terms with annotated genes: IGSF1 deficiency syndrome (1); leprosy (19); cryptorchidism (24); atrophy of testis (1); spermatic cord torsion (2); orchitis (15); Testicular Neoplasms (12)
Evidence codes: IEA electronic annotation

Associated genes (36):
- Alox12 (arachidonate 12-lipoxygenase): marker via orthology, IEA based on ALOX12 (Hsa)
- Apaf1 (apoptotic peptidase activating factor 1): marker via orthology, IEA based on Apaf1 (Rno)
- Bax (BCL2-associated X protein): marker via orthology, IEA based on Bax (Rno)
- Bcl10 (B cell leukemia/lymphoma 10): implicated via orthology, IEA based on BCL10 (Hsa)
- Bcl2 (B cell leukemia/lymphoma 2): marker via orthology, IEA based on Bcl2 (Rno)
- Casp3 (caspase 3): marker via orthology, IEA based on Casp3 (Rno)
- Casp9 (caspase 9): marker via orthology, IEA based on Casp9 (Rno)
- Ccna1 (cyclin A1): marker via orthology, IEA based on CCNA1 (Hsa)
- Ccnd2 (cyclin D2): marker via orthology, IEA based on CCND2 (Hsa)
- Cyp2e1 (cytochrome P450, family 2, subfamily e, polypeptide 1): marker via orthology, IEA based on Cyp2e1 (Rno)
- Fas (Fas cell surface death receptor): marker via orthology, IEA based on FAS (Hsa)
- Fgfr3 (fibroblast growth factor receptor 3): implicated via orthology, IEA based on FGFR3 (Hsa)
- Fto (FTO alpha-ketoglutarate dependent dioxygenase): marker via orthology, IEA based on Fto (Rno)
- G6pd2 (glucose-6-phosphate dehydrogenase 2): marker via orthology, IEA based on G6pd (Rno)
- G6pdx (glucose-6-phosphate dehydrogenase X-linked): marker via orthology, IEA based on G6pd (Rno)
- Gsr (glutathione reductase): marker via orthology, IEA based on Gsr (Rno)
- Gstm1 (glutathione S-transferase, mu 1): implicated via orthology, IEA based on GSTM1 (Hsa)
- Gstm2 (glutathione S-transferase, mu 2): implicated via orthology, IEA based on GSTM1 (Hsa)
- Gstm3 (glutathione S-transferase, mu 3): implicated via orthology, IEA based on GSTM1 (Hsa)
- Gstm6 (glutathione S-transferase, mu 6): implicated via orthology, IEA based on GSTM1 (Hsa)
- Hif1a (hypoxia inducible factor 1, alpha subunit): marker via orthology, IEA based on Hif1a (Rno)
- Hmox1 (heme oxygenase 1): implicated via orthology, IEA based on Hmox1 (Rno)
- Ireb2 (iron responsive element binding protein 2): marker via orthology, IEA based on Ireb2 (Rno)
- Kit (Kit proto-oncogene receptor tyrosine kinase): implicated via orthology, IEA based on KIT (Hsa)
- Klk10 (kallikrein related-peptidase 10): marker via orthology, IEA based on KLK10 (Hsa)
- Mapk1 (mitogen-activated protein kinase 1): implicated via orthology, IEA based on Mapk1 (Rno)
- Mapk3 (mitogen-activated protein kinase 3): implicated via orthology, IEA based on Mapk3 (Rno)
- Mgmt (O-6-methylguanine-DNA methyltransferase): implicated via orthology, IEA based on MGMT (Hsa)
- Nos3 (nitric oxide synthase 3, endothelial cell): marker via orthology, IEA based on Nos3 (Rno)
- Pcna (proliferating cell nuclear antigen): marker via orthology, IEA based on PCNA (Hsa)
- Plaat3 (phospholipase A and acyltransferase 3): marker via orthology, IEA based on PLAAT3 (Hsa)
- Rnf4 (ring finger protein 4): marker via orthology, IEA based on RNF4 (Hsa)
- Sall4 (spalt like transcription factor 4): marker via orthology, IEA based on SALL4 (Hsa)
- Stk11 (serine/threonine kinase 11): implicated via orthology, IEA based on STK11 (Hsa)
- Uchl5 (ubiquitin carboxyl-terminal esterase L5): marker via orthology, IEA based on Uchl5 (Rno)
- Xdh (xanthine dehydrogenase): implicated via orthology, IEA based on Xdh (Rno)

Further genes annotated to more specific terms (71):
- Tap2 (transporter 2, ATP-binding cassette, sub-family B (MDR/TAP))
- Trp73 (transformation related protein 73)
- Lta (lymphotoxin A)
- Tnf (tumor necrosis factor)
- Kdm5a (lysine demethylase 5A)
- Gpx3 (glutathione peroxidase 3)
- Mbl2 (mannose-binding lectin (protein C) 2)
- Gstp2 (glutathione S-transferase, pi 2)
- Gstp1 (glutathione S-transferase, pi 1)
- Adamts16 (ADAM metallopeptidase with thrombospondin type 1 motif 16)
- Serpina1a (serine (or cysteine) peptidase inhibitor, clade A, member 1A)
- Il6ra (interleukin 6 receptor, alpha)
- C3 (complement component 3)
- Gstp3 (glutathione S-transferase pi 3)
- Serpina1e (serine (or cysteine) peptidase inhibitor, clade A, member 1E)
- Cd163 (CD163 antigen)
- Serpina1c (serine (or cysteine) peptidase inhibitor, clade A, member 1C)
- Serpina1d (serine (or cysteine) peptidase inhibitor, clade A, member 1D)
- Alx4 (aristaless-like homeobox 4)
- Brca2 (breast cancer 2, early onset)
- H2-Aa (histocompatibility 2, class II antigen A, alpha)
- Sts (steroid sulfatase)
- Igf1r (insulin-like growth factor I receptor)
- Ggt1 (gamma-glutamyltransferase 1)
- Esr1 (estrogen receptor 1 (alpha))
- Alpi (alkaline phosphatase, intestinal)
- Tbx21 (T-box 21)
- Hnrnph1 (heterogeneous nuclear ribonucleoprotein H1)
- Inha (inhibin alpha)
- Hspd1 (heat shock protein 1 (chaperonin))
- Anxa5 (annexin A5)
- Tlr1 (toll-like receptor 1)
- Colec11 (collectin sub-family member 11)
- Tlr2 (toll-like receptor 2)
- H2-Eb2 (histocompatibility 2, class II antigen E beta2)
- Slco1b2 (solute carrier organic anion transporter family, member 1b2)
- Cfb (complement factor B)
- Alppl2 (alkaline phosphatase, placental-like 2)
- Pecam1 (platelet/endothelial cell adhesion molecule 1)
- Myd88 (myeloid differentiation primary response gene 88)
- Ccl5 (C-C motif chemokine ligand 5)
- Insl3 (insulin-like 3)
- Alpl (alkaline phosphatase, liver/bone/kidney)
- Ar (androgen receptor)
- Ccl2 (C-C motif chemokine ligand 2)
- Cd86 (CD86 antigen)
- Nod2 (nucleotide-binding oligomerization domain containing 2)
- Ngf (nerve growth factor)
- Serpina1b (serine (or cysteine) preptidase inhibitor, clade A, member 1B)
- Pink1 (PTEN induced putative kinase 1)
- Il17f (interleukin 17F)
- Il27 (interleukin 27)
- Trp53 (transformation related protein 53)
- Il17a (interleukin 17A)
- Slc11a1 (solute carrier family 11 (proton-coupled divalent metal ion transporters), member 1)
- Casp2 (caspase 2)
- Ccr5 (C-C motif chemokine receptor 5)
- Htra2 (HtrA serine peptidase 2)
- Syne2 (spectrin repeat containing, nuclear envelope 2)
- Gfer (growth factor, augmenter of liver regeneration)
- Hsf1 (heat shock factor 1)
- H2-Eb1 (histocompatibility 2, class II antigen E beta)
- Gata4 (GATA binding protein 4)
- Bok (BCL2-related ovarian killer)
- Chit1 (chitinase 1)
- Dnaaf1 (dynein, axonemal assembly factor 1)
- Igsf1 (immunoglobulin superfamily, member 1)
- Akp3 (alkaline phosphatase 3, intestine, not Mn requiring)
- Trp63 (transformation related protein 63)
- Rxfp2 (relaxin/insulin-like family peptide receptor 2)
- Hoxd13 (homeobox D13)
